Gene list: WDR43
Species: Homo sapiens
Database: Harmonizome dataset Pathway Commons Protein-Protein Interactions
Description: WD repeat domain 43.  (NCBI Entrez Gene Database, 23160)
Link: http://www.ncbi.nlm.nih.gov/gene/23160
Set type: interacting protein
Association: protein-protein associations from low-throughput or high-throughput protein-protein interaction data
Measurement: association by data aggregation

Genes (128):
- ABLIM3 (actin binding LIM protein family member 3)
- ADD3 (adducin 3)
- AHNAK (AHNAK nucleoprotein)
- ALG3 (ALG3 alpha-1,3- mannosyltransferase)
- ARHGEF6 (Rac/Cdc42 guanine nucleotide exchange factor 6)
- ARHGEF7 (Rho guanine nucleotide exchange factor 7)
- BCLAF1 (BCL2 associated transcription factor 1)
- BUD13 (BUD13 spliceosome associated protein)
- C1QBP (complement C1q binding protein)
- CAMK2G (calcium/calmodulin dependent protein kinase II gamma)
- CIAO1 (cytosolic iron-sulfur assembly component 1)
- CILK1 (ciliogenesis associated kinase 1)
- COIL (coilin)
- CTNNA1 (catenin alpha 1)
- CTNNB1 (catenin beta 1)
- CTNND1 (catenin delta 1)
- CTTN (cortactin)
- DDX21 (DExD-box helicase 21)
- DDX3X (DEAD-box helicase 3 X-linked)
- DDX51 (DEAD-box helicase 51)
- DHX15 (DEAH-box helicase 15)
- DHX30 (DExH-box helicase 30)
- DHX9 (DExH-box helicase 9)
- DKC1 (dyskerin pseudouridine synthase 1)
- DTX3L (deltex E3 ubiquitin ligase 3L)
- DYRK1B (dual specificity tyrosine phosphorylation regulated kinase 1B)
- EXOSC9 (exosome component 9)
- FBL (fibrillarin rRNA 2'-O-methyltransferase)
- FIP1L1 (factor interacting with PAPOLA and CPSF1)
- GAR1 (GAR1 ribonucleoprotein)
- GFPT1 (glutamine--fructose-6-phosphate transaminase 1)
- GPATCH4 (G-patch domain containing 4 (gene/pseudogene))
- GTF3C2 (general transcription factor IIIC subunit 2)
- HACD3 (3-hydroxyacyl-CoA dehydratase 3)
- HNRNPA1 (heterogeneous nuclear ribonucleoprotein A1)
- HNRNPF (heterogeneous nuclear ribonucleoprotein F)
- HNRNPUL1 (heterogeneous nuclear ribonucleoprotein U like 1)
- HSP90AA1 (heat shock protein 90 alpha family class A member 1)
- HSP90AB1 (heat shock protein 90 alpha family class B member 1)
- ILF3 (interleukin enhancer binding factor 3)
- IPO5 (importin 5)
- IQSEC1 (IQ motif and Sec7 domain ArfGEF 1)
- JCAD (junctional cadherin 5 associated)
- JUP (junction plakoglobin)
- KPNA1 (karyopherin subunit alpha 1)
- KPNA2 (karyopherin subunit alpha 2)
- KPNA6 (karyopherin subunit alpha 6)
- KPNB1 (karyopherin subunit beta 1)
- LAD1 (ladinin 1)
- LARP7 (La ribonucleoprotein 7, transcriptional regulator)
- LIMA1 (LIM domain and actin binding 1)
- LMNA (lamin A/C)
- LMNB1 (lamin B1)
- LMNB2 (lamin B2)
- LSR (lipolysis stimulated lipoprotein receptor)
- LYN (LYN proto-oncogene, Src family tyrosine kinase)
- LZTS2 (leucine zipper tumor suppressor 2)
- MARVELD2 (MARVEL domain containing 2)
- MATR3 (matrin 3)
- MCM2 (minichromosome maintenance complex component 2)
- MCM4 (minichromosome maintenance complex component 4)
- MCM6 (minichromosome maintenance complex component 6)
- MCM7 (minichromosome maintenance complex component 7)
- MIOS (meiosis regulator for oocyte development)
- MYO1C (myosin IC)
- NEDD8 (NEDD8 ubiquitin like modifier)
- NHP2 (NHP2 ribonucleoprotein)
- NOLC1 (nucleolar and coiled-body phosphoprotein 1)
- NOP10 (NOP10 ribonucleoprotein)
- NOP2 (NOP2 nucleolar protein)
- NOP56 (NOP56 ribonucleoprotein)
- NOP58 (NOP58 ribonucleoprotein)
- NRF1 (nuclear respiratory factor 1)
- NUFIP1 (nuclear FMR1 interacting protein 1)
- NUP88 (nucleoporin 88)
- PABPC1 (poly(A) binding protein cytoplasmic 1)
- PINX1 (PIN2 (TERF1) interacting telomerase inhibitor 1)
- PKP2 (plakophilin 2)
- PKP3 (plakophilin 3)
- PLEC (plectin)
- PPAN (peter pan homolog)
- PPP1R12A (protein phosphatase 1 regulatory subunit 12A)
- PRKCD (protein kinase C delta)
- PRPF3 (pre-mRNA processing factor 3)
- RBM14 (RNA binding motif protein 14)
- RBM39 (RNA binding motif protein 39)
- RGS7 (regulator of G protein signaling 7)
- RNF2 (ring finger protein 2)
- RPL17 (ribosomal protein L17)
- RRP9 (ribosomal RNA processing 9, U3 small nucleolar RNA binding protein)
- RSL1D1 (ribosomal L1 domain containing 1)
- RSRC2 (arginine and serine rich coiled-coil 2)
- RUVBL1 (RuvB like AAA ATPase 1)
- RUVBL2 (RuvB like AAA ATPase 2)
- SART3 (spliceosome associated factor 3, U4/U6 recycling protein)
- SDAD1 (SDA1 domain containing 1)
- SIPA1L1 (signal induced proliferation associated 1 like 1)
- SIRT7 (sirtuin 7)
- SNRPB (small nuclear ribonucleoprotein polypeptides B and B1)
- SNRPD1 (small nuclear ribonucleoprotein D1 polypeptide)
- SNRPD2 (small nuclear ribonucleoprotein D2 polypeptide)
- SNRPD3 (small nuclear ribonucleoprotein D3 polypeptide)
- SNRPE (small nuclear ribonucleoprotein polypeptide E)
- SNRPN (small nuclear ribonucleoprotein polypeptide N)
- SNTB2 (syntrophin beta 2)
- SNU13 (small nuclear ribonucleoprotein 13)
- SNW1 (SNW domain containing 1)
- SSB (small RNA binding exonuclease protection factor La)
- ST6GAL2 (ST6 beta-galactoside alpha-2,6-sialyltransferase 2)
- STT3B (STT3 oligosaccharyltransferase complex catalytic subunit B)
- SUMO1 (small ubiquitin like modifier 1)
- SUMO2 (small ubiquitin like modifier 2)
- TARDBP (TAR DNA binding protein)
- TGS1 (trimethylguanosine synthase 1)
- THRAP3 (thyroid hormone receptor associated protein 3)
- TTC7A (tetratricopeptide repeat domain 7A)
- UBC (ubiquitin C)
- UBR5 (ubiquitin protein ligase E3 component n-recognin 5)
- URB1 (URB1 ribosome biogenesis factor)
- USP39 (ubiquitin specific peptidase 39)
- UTP18 (UTP18 small subunit processome component)
- VCP (valosin containing protein)
- WRAP53 (WD repeat containing antisense to TP53)
- XRN2 (5'-3' exoribonuclease 2)
- ZC3H18 (zinc finger CCCH-type containing 18)
- ZNF185 (zinc finger protein 185 with LIM domain)
- ZNHIT3 (zinc finger HIT-type containing 3)
- ZNHIT6 (zinc finger HIT-type containing 6)
